# sildenafil

Organism: Homo sapiens
Source: DSigDB
Evidence: ChEMBL activity

Targets (1):
- CYP3A4 (cytochrome P450 family 3 subfamily A member 4): Potency 5011.9 nM
